ICD10:C1
Homo sapiens, DISEASES (Jensen lab), knowledge channel; confidence from 1 to 5

Genes annotated directly (2):
- CDH1 (cadherin 1): confidence 5, MedlinePlus
- CTNNA1 (catenin alpha 1): confidence 5, MedlinePlus
